oxidation-dependent protein catabolic process
Mus musculus, Gene Ontology annotations

The chemical reactions and pathways resulting in the breakdown of a protein or peptide by hydrolysis of its peptide bonds, initiated by the oxidation of one or more amino acid residues in the protein.

Identifier: GO:0070407
Synonyms: oxidation-dependent protein breakdown; oxidation-dependent protein catabolism; oxidation-dependent protein degradation; oxidation-dependent proteolysis; oxidized protein catabolic process
Parent terms: is a modification-dependent protein catabolic process
Aspect: biological process
Evidence codes: IEA electronic annotation; ISO sequence orthology

Genes annotated directly (1):
- Lonp1 (lon peptidase 1, mitochondrial): involved in, IEA; ISO
